Organism: Mus musculus
Source: Gene Ontology annotations
Aspect: molecular function
Evidence codes: IDA direct assay; IEA electronic annotation; ISO sequence orthology

Genes annotated directly (1):
- Agxt2 (alanine-glyoxylate aminotransferase 2): enables, IDA PMID:27062388; IEA; ISO

GO term: beta-alanine:pyruvate transaminase activity
Catalysis of the reaction: L-alanine + 3-oxopropanoate = beta-alanine + pyruvate.
Identifier: GO:0016223
Synonyms: beta-alanine-pyruvate aminotransferase activity
Parent terms: is a amino acid transaminase activity
